Organism: Mus musculus
Source: Enrichr library Allen Brain Atlas 10x scRNA 2021
Set type: marker genes of a cell type
Resource: https://portal.brain-map.org/

Up-regulated or higher (10):
- Aff2 (AF4/FMR2 family, member 2)
- Asic1 (acid-sensing ion channel 1)
- Dlx1 (distal-less homeobox 1)
- Gpd1 (glycerol-3-phosphate dehydrogenase 1 (soluble))
- Igsf3 (immunoglobulin superfamily, member 3)
- Olfm2 (olfactomedin 2)
- Sgk1 (serum/glucocorticoid regulated kinase 1)
- Shtn1 (shootin 1)
- Traf6 (TNF receptor-associated factor 6)
- Zfp804a (zinc finger protein 804A)

Down-regulated or lower (132):
- Abr (active BCR-related gene)
- Adgrl1 (adhesion G protein-coupled receptor L1)
- Agtpbp1 (ATP/GTP binding protein 1)
- Ak5 (adenylate kinase 5)
- Aplp1 (amyloid beta precursor like protein 1)
- Arl6ip1 (ADP-ribosylation factor-like 6 interacting protein 1)
- Arl8a (ADP-ribosylation factor-like 8A)
- Atp2a2 (ATPase, Ca++ transporting, cardiac muscle, slow twitch 2)
- Atp5f1b (ATP synthase F1 subunit beta)
- Atp6v0b (ATPase, H+ transporting, lysosomal V0 subunit B)
- Atp6v0e2 (ATPase, H+ transporting, lysosomal V0 subunit E2)
- Atp6v1b2 (ATPase, H+ transporting, lysosomal V1 subunit B2)
- Atp6v1c1 (ATPase, H+ transporting, lysosomal V1 subunit C1)
- Atp6v1d (ATPase, H+ transporting, lysosomal V1 subunit D)
- Baiap2 (brain-specific angiogenesis inhibitor 1-associated protein 2)
- Bbln (bublin coiled coil protein)
- Bcl11a (BCL11 transcription factor A)
- Bsn (bassoon)
- Calr (calreticulin)
- Camk1d (calcium/calmodulin-dependent protein kinase ID)
- Canx (calnexin)
- Ccdc88a (coiled coil domain containing 88A)
- Cdc50a (cell division cycle 50 P4-ATPase accessory subunit A)
- Cdr1os (cerebellar degeneration related antigen 1, opposite strand)
- Chchd10 (coiled-coil-helix-coiled-coil-helix domain containing 10)
- Csrnp3 (cysteine-serine-rich nuclear protein 3)
- Ctxn1 (cortexin 1)
- Dlg4 (discs large MAGUK scaffold protein 4)
- Dmd (dystrophin, muscular dystrophy)
- Dnm1 (dynamin 1)
- Dynlt2a2 (dynein light chain Tctex-type 2A2)
- Eef1a2 (eukaryotic translation elongation factor 1 alpha 2)
- Eno2 (enolase 2, gamma neuronal)
- Epb41l1 (erythrocyte membrane protein band 4.1 like 1)
- Fam168a (family with sequence similarity 168, member A)
- Fmn2 (formin 2)
- Frrs1l (ferric-chelate reductase 1 like)
- Gas7 (growth arrest specific 7)
- Ghitm (growth hormone inducible transmembrane protein)
- Glp2r (glucagon-like peptide 2 receptor)
- Gls (glutaminase)
- Gm48091
- Got1 (glutamic-oxaloacetic transaminase 1, soluble)
- Got2 (glutamatic-oxaloacetic transaminase 2, mitochondrial)
- Hsph1 (heat shock 105kDa/110kDa protein 1)
- Hycc2 (hyccin PI4KA lipid kinase complex subunit 2)
- Ina (internexin neuronal intermediate filament protein, alpha)
- Itm2b (integral membrane protein 2B)
- Kcnd2 (potassium voltage-gated channel, Shal-related family, member 2)
- Kcnq2 (potassium voltage-gated channel, subfamily Q, member 2)
- Kcnq3 (potassium voltage-gated channel, subfamily Q, member 3)
- Khdrbs3 (KH domain containing, RNA binding, signal transduction associated 3)
- Kif5a (kinesin family member 5A)
- Klf9 (Kruppel-like transcription factor 9)
- Lpgat1 (lysophosphatidylglycerol acyltransferase 1)
- Map1a (microtubule-associated protein 1 A)
- Map2k4 (mitogen-activated protein kinase kinase 4)
- Mbnl2 (muscleblind like splicing factor 2)
- Mef2a (myocyte enhancer factor 2A)
- Mif (macrophage migration inhibitory factor (glycosylation-inhibiting factor))
- Mlf2 (myeloid leukemia factor 2)
- Mmd (monocyte to macrophage differentiation-associated)
- Mmp16 (matrix metallopeptidase 16)
- Mrps17 (mitochondrial ribosomal protein S17)
- mt-Nd5 (NADH dehydrogenase 5, mitochondrial)
- Myo5a (myosin VA)
- Nav3 (neuron navigator 3)
- Ndrg3 (N-myc downstream regulated gene 3)
- Nlk (nemo like kinase)
- Nmt2 (N-myristoyltransferase 2)
- Nrcam (neuronal cell adhesion molecule)
- Nrsn1 (neurensin 1)
- Ogfrl1 (opioid growth factor receptor-like 1)
- Osbpl1a (oxysterol binding protein-like 1A)
- Pde4dip (phosphodiesterase 4D interacting protein (myomegalin))
- Pdxp (pyridoxal (pyridoxine, vitamin B6) phosphatase)
- Pgam1 (phosphoglycerate mutase 1)
- Ppm1e (protein phosphatase 1E (PP2C domain containing))
- Ppp2ca (protein phosphatase 2 (formerly 2A), catalytic subunit, alpha isoform)
- Ppp2r2c (protein phosphatase 2, regulatory subunit B, gamma)
- Prickle2 (prickle planar cell polarity protein 2)
- Prkacb (protein kinase, cAMP dependent, catalytic, beta)
- Ralyl (RALY RNA binding protein-like)
- Rangap1 (RAN GTPase activating protein 1)
- Rasgef1a (RasGEF domain family, member 1A)
- Rbfox3 (RNA binding protein, fox-1 homolog (C. elegans) 3)
- Reps2 (RALBP1 associated Eps domain containing protein 2)
- Rimbp2 (RIMS binding protein 2)
- Ryr2 (ryanodine receptor 2, cardiac)
- Scn1b (sodium channel, voltage-gated, type I, beta)
- Scn2b (sodium channel, voltage-gated, type II, beta)
- Scn8a (sodium channel, voltage-gated, type VIII, alpha)
- Septin3 (septin 3)
- Septin7 (septin 7)
- Serpini1 (serine (or cysteine) peptidase inhibitor, clade I, member 1)
- Sh3gl2 (SH3-domain GRB2-like 2)
- Sirpa (signal-regulatory protein alpha)
- Slc32a1 (solute carrier family 32 (GABA vesicular transporter), member 1)
- Slc4a10 (solute carrier family 4, sodium bicarbonate cotransporter-like, member 10)
- Slc6a17 (solute carrier family 6 (neurotransmitter transporter), member 17)
- Smim13 (small integral membrane protein 13)
- Snph (syntaphilin)
- Spag5 (sperm associated antigen 5)
- Sptan1 (spectrin alpha, non-erythrocytic 1)
- Srcin1 (SRC kinase signaling inhibitor 1)
- Add1 (adducin 1)
- Srp9 (signal recognition particle 9)
- Ssbp2 (single-stranded DNA binding protein 2)
- Stmn1 (stathmin 1)
- Stx1b (syntaxin 1B)
- Sult4a1 (sulfotransferase family 4A, member 1)
- Syt7 (synaptotagmin VII)
- Tenm4 (teneurin transmembrane protein 4)
- Timm13 (translocase of inner mitochondrial membrane 13)
- Tmeff2 (transmembrane protein with EGF-like and two follistatin-like domains 2)
- Tmem132b (transmembrane protein 132B)
- Tmod2 (tropomodulin 2)
- Tpi1 (triosephosphate isomerase 1)
- Tppp (tubulin polymerization promoting protein)
- Tpt1 (tumor protein, translationally-controlled 1)
- Trim37 (tripartite motif-containing 37)
- Trim9 (tripartite motif-containing 9)
- Trio (triple functional domain (PTPRF interacting))
- Tsc22d1 (TSC22 domain family, member 1)
- Tuba4a (tubulin, alpha 4A)
- Tubb4a (tubulin, beta 4A class IVA)
- Uchl1 (ubiquitin carboxy-terminal hydrolase L1)
- Uhmk1 (U2AF homology motif (UHM) kinase 1)
- Wbp2 (WW domain binding protein 2)
- Wdr7 (WD repeat domain 7)
- Zfp365 (zinc finger protein 365)
- Zfp385b (zinc finger protein 385B)

Set: Mouse 51 Vip
